# GATAD2B (GATA zinc finger domain containing 2B) (part 3 of 4)

Organism: Homo sapiens
Source: TFLink, small- and large-scale evidence

Targets, continued:
KCNH4, IL4I1, TLE3, NDUFS8, KCNN2, ZYG11B, IL4R, RENBP, NRAS, TCF19, RASD1, SMYD2, TMEM200B, TMEM254, UGT8, PDLIM7, INTS1, B4GALNT4, ARPC4-TTLL3, PDPR, LOXL1, IBA57, OR4D10, SEMA3B, PDP1,
USP40, AFF1, POLR3A, ZNF160, SLC38A2, SPRYD7, TNRC6B, NIPSNAP2, FAM89A, NFIX, GPBP1, CPLANE1, PRKD3, ARG2, IL36RN, CDC34, TRIM7, IL10RA, TPR, NEMP2, TMCO1, SLC45A2, ZNF45, PCID2, GLMN,
CLK3, POU2F2, LUC7L2, PRKRIP1, NKTR, SMAD4, ROPN1L, IQCN, WDR26, MYL12B, MTRES1, ADGRD1, CAMK2N1, WBP1, EN1, MAN2B1, TSNAXIP1, PRKAG3, ADAMTSL4, MYL6B, ATG12, TTYH3, ZFPM1, TMEM39A, NHSL1,
COBL, EZR, SLC12A4, SAE1, ARHGAP23, CFAP206, LMBRD1, DOLK, MED12L, CSF1, CCDC190, LAMTOR4, UPK3BL1, SPATC1L, MLH3, LYST, PKNOX1, MAK16, MRFAP1L1, BCL2L15, ZYX, ARHGAP21, HSD11B1L, SEC16A, RAB6B,
HSF2BP, DNAJC17, SDHA, GOLGA7, DNMT3B, AGPAT2, GSAP, KCTD14, NTN1, PEBP1, CBX1, BAP1, DDN, HS2ST1, ZNF430, TOP3A, OLFM1, GFPT1, TMEM231, INTS2, IL33, DHX37, CFP, HM13, SLC25A34,
NDUFB4, HBS1L, FGF7, APCS, CYB5D2, KIF26A, ARMC5, PRPF18, COPB2, ACTN4, SMC5, CRYBG3, ATP5MC2, ZNF25, MTRR, CFAP418, LRRC3B, PCBP4, RCOR3, RPL11, B3GALNT2, ACTMAP, SEPTIN8, COG6, BTD,
TBC1D22B, CDC123, BARD1, TNFSF18, PDK3, NCDN, RNASE11, SLC18B1, CACNG6, TCEA1, RAG2, DIABLO, LMO2, HCFC1, HDGFL3, GDF5, CYP3A7, COMMD9, CARD11, ZNF572, GATA5, HYAL4, RAC3, FUCA1, S100A6,
MTHFD2, CHURC1, BMPR1B, TEX10, MRM2, MPZ, KCNA5, TADA3, SLC12A2, TUBB2B, FOXA3, ZNF71, HSF4, TYK2, LOXL4, MSMP, NOXO1, ELMOD1, GNPTAB, PSMD3, EIF2D, MLLT6, ME1, NAT2, DNAH6,
DNMBP, ZNF445, ASPHD1, ZNF337, CUL7, MINDY3, CAMK2N2, PPP1R13L, PHACTR1, DNASE2, EPSTI1, SPIDR, CXorf38, FKTN, TMLHE, MAPK14, HLA-A, METTL13, ZNF451, SPATA6L, PKLR, HNRNPUL2, DISP2, CBX4, PROSER2,
SENP7, SCFD1, PCGF2, GTPBP2, ARRDC1, HENMT1, CD55, CCDC150, KHDRBS1, ANKRD52, GAB2, FAM13B, PTDSS2, DPP7, CHMP2A, GTF3C5, NAB2, GOLM2, GTPBP3, SIRPA, ADISSP, APOC3, RANBP17, FEZ1, GPBP1L1,
AFMID, MAP6, HAAO, TRAF5, LEFTY1, EI24, LPCAT2, ANO2, OTUD4, WWP1, C21orf91, SLC38A7, CLCF1, ADCY7, FAH, H2AC21, CEP126, ZNF562, NUDT22, SLC25A30, PRB2, GTF2H3, PKMYT1, MAP4K1, LRRC37B,
CDYL2, DHCR7, VANGL1, RPGRIP1L, RTL8A, NRIP2, DYNLT3, ZFP36, RNF213, TES, ATE1, CWC22, PLK3, API5, ABCC8, ZNF747, ZBED11, IQGAP2, ASH2L, KAT5, ATP8B1, GTF3C2, CORO2A, KAAG1, RHNO1,
PSMF1, SPDEF, YBEY, KCNMB4, MAFG, ASGR1, ITIH3, EFNA2, TGIF2-RAB5IF, PM20D1, ABHD8, STK11, IRS2, ATP8A1, RFXANK, RCN2, MRPS10, TCHP, MTX2, SUPT20H, DNAAF19, STARD3, INTU, PHF21A, PPAN,
NR2C2AP, GRB2, MTMR14, SPHK2, MAFF, TTC7A, KLHDC2, TM9SF4, SNAP23, RAB11FIP5, OR4X1, FAF1, GNA11, GPATCH8, MAP3K13, FARP1, PSD2, ZIC5, SAMD4B, ZFYVE19, SNF8, ABHD12B, IDUA, RASSF4, KLHL30,
ALMS1, MMP16, AGBL2, ANAPC16, NUBP2, EFNB1, TMEM98, S100A13, FGF3, RNF212B, LRRC71, TRAPPC2, WFIKKN2, PIP4P2, REXO4, SLC16A6, PEX16, NBEA, TRAPPC8, ECSIT, LNPEP, WASHC4, CBLL1, SLC16A9, NECTIN2,
PLCL2, RAB3A, ABI1, SLC1A5, SIPA1L2, ZSWIM4, RASGEF1B, CNTNAP2, TTC38, CLUH, ZNF507, KLHL42, VAV3, PCYT1A, DCK, TBCB, ABCC3, CLPB, ASAP3, TMPRSS11F, SEH1L, IPO8, TMEM40, TSPAN1, DPY19L1,
TIMM9, BTBD6, POU6F1, SUCLG2, MAU2, SUN1, ZNF551, NOL10, CDON, SPC25, RNF141, COG3, CREB1, KLHDC1, MED7, C15orf62, CEBPZOS, FBXO32, CNST, SPAG17, MR1, ZNF763, PSMB9, ADAT2, ADGRL3,
CCND1, ANKRD54, NHLRC2, NDUFAF8, FSCN2, TTC23L, WNK4, MCM4, ATN1, OGT, BRMS1L, SDHC, IGLV3-21, ORC5, MST1, PTPRE, FTL, TTBK2, KDELR1, CCDC87, C8orf88, TET2, MRPL50, ACTG1, CALB2,
REX1BD, ELOVL2, GLYCTK, IGKV1OR2-108, ITPR3, KCNC3, OAS3, ANKRD37, RRAGD, AGTPBP1, TENT5A, ARFRP1, LYL1, PER3, TBP, FNBP4, PTRH1, MARCKSL1, PRKDC, ACER3, WDR18, PTK2, PILRA, SFXN4, PAFAH1B3,
VCF1, PSMD13, GPR161, TMEM45A, KCNK6, FIGNL1, MUSK, RCBTB2, TRIB3, SRPK1, GSTA4, MORN3, SHF, EXOC3L4, SNRNP48, ZNF582, GIPC1, CFAP45, RALB, DERA, TRABD, RBAK, DNAAF1, RELL2, PDIK1L,
MEA1, BDKRB1, PIK3C2G, TTC33, RDH5, PEBP4, GALNT17, RPS27L, FRMD4B, CERCAM, SIVA1, BAG2, PGM1, ELOB, TRBV20OR9-2, NDUFAF7, PPP1R21, APMAP, HPDL, SHC4, ELAVL1, COXFA4L3, TAB1, SPATA4, ADAM12,
FDX1, TLCD5, GMEB1, EFNB2, TIPRL, CDT1, CRISP1, ZCCHC24, DCUN1D4, MPND, FAM193B, ZNF496, GSK3B, RAPH1, MT-ND1, WNT2B, CKS1B, CDC37, ESD, CACUL1, RAB31, PRSS42P, ABRAXAS2, NFYB, TRBV2,
ATG101, HOXC5, DNAL4, PRDX2, FHOD3, SPATA6, SHFL, IGSF11, ANK3, FASTKD2, P4HB, DNAH17, FKBP14, PTCD3, ZNF541, AHSA1, DLX1, SDCCAG8, ARID1A, PACRG, WWP2, SLC7A7, ORAI2, GUK1, SORL1,
ZNF174, STX17, PSMD8, XPOT, RPLP1, BTN3A3, UBE2B, CDK17, RNF25, GCLM, FFAR4, KPTN, AP2S1, SPTBN4, H3-3A, SUSD5, NSD3, SNX12, DHODH, SERAC1, FOXK1, YWHAG, GAPVD1, DDX39B, ETV6,
MT1X, PRR14L, CUTC, SYT14, TEDC1, ITGA1, GRIK2, MAN1A1, AADAT, KMT2C, TMED4, NME3, AP3B2, MAP3K8, BMPER, OST4, CENPS, AP5M1, TSC1, NIM1K, NCOA4, DDX24, CCDC134, CGNL1, RAB1A,
ZNF581, BTF3L4, CADM1, TET1, NFIA, HOXA5, SLC41A1, FOXM1, SET, LIN7B, FLCN, CXXC5, CCAR1, TOR2A, STT3B, PLEKHB2, TNRC18, CD99L2, GRAMD1C, CEP83, JCAD, IFT57, FHIP2B, OTUB2, EID2B,
TP53, LMBRD2, ANKHD1-EIF4EBP3, TTPA, ZKSCAN8, ORMDL1, MACROD2, HMGN4, HSPBAP1, ZNF474, KLHL35, ARAP2, SIN3A, COQ6, GVQW3, RNF2, ARSK, TGFB1, HMOX2, RNF6, MEAF6, KDM2B, OSCAR, NAGA, ADCK2,
ZNF773, AGGF1, BNIP3, MRPL10, CLMP, ALOX12, ANKMY1, NAP1L1, EGFLAM, MUC2, L3MBTL4, STAB1, CC2D1B, ACY3, ALG2, DPYD, HACD2, PRRT3, DENND5B, SPPL3, COL9A2, GFM1, NIPAL2, ATP7B, CHLSN,
RWDD2B, GUSB, PHLDB2, KCNB2, ZNF440, SUCLA2, AXIN1, TPD52L2, GUCY1A2, CFI, TAPBPL, ZNF260, VGLL4, RNASEL, ACKR3, LRRC28, CD5L, DRC9, HEMGN, SLC45A3, HSPA8, MED4, SLAIN1, DDX50, ATL3,
PODXL2, CS, GRAMD2A, HEXIM2, GNL1, MS4A6A, CELF4, ZBTB24, C10orf90, GPC2, MCM7, RPS6KL1, UBE2L6, BCKDHA, INPP5A, HECW1, PPCDC, C8orf33, RTCA, SNRNP27, ZDHHC7, SHB, TMEM219, GTF2IRD2B, PLXNA2,
XPNPEP3, ZNF354B, CFAP61, TNS4, UBE2F, SYNGR4, LAMP3, TRNP1, VIRMA, PRC1, VWA8, RSF1, PARPBP, CFAP20DC, BBX, TRAPPC11, CCL28, ANKDD1A, ZNF766, SLC27A1, PTPRF, UNC45A, SPEF2, SRGAP3, ANO3,
TLE2, C20orf96, MARCKS, GARRE1, SNAP91, TMEM126B, TMED7, LAGE3, PENK, MT1F, KRT75, TTI1, NEK6, PHC2, RNLS, GPR153, RPS6, NDUFC2, CYP2A7, RADIL, EIF1AX, PEX12, SGK3, PIGV, PEDS1,
ZBED8, BTG2, YIPF4, SIL1, OGFR, EDN1, ZNF770, SGPL1, MPO, PLK5, U2AF1L4, UFM1, CIAO3, CYP21A2, RAB34, CPAMD8, DNM2, PCCA, EPS8L1, LDHD, LEMD2, OTUD7A, ZKSCAN1, CSNK1G2, KPNA2,
MRC1, LZTFL1, ZNF222, GLE1, TMEM217, LANCL1, RTKN, RHOBTB3, OGA, CIPC, MSI2, HEATR1, INPP1, PIANP, GAS2, DNAJC19, GNA12, ELP1, NID2, SLC4A4, RPS6KA4, SELENOF, EFCAB14, ZNF319, EIF6,
NRARP, HSPE1-MOB4, SEPTIN4, TMUB2, LRRC47, NOG, AK5, PABPC1, DAXX, APP, FAM149A, BRF2, ANKEF1, ZSWIM2, NPPC, TRIM26, RABL2B, ACTR6, PLEKHG2, CDIPT, RCC2, TLE1, ZFAT, COQ8B, SPG21,
CNOT10, CRTC2, GDF9, POLR2B, TINCR, BCAS1, CRYBG1, FBXO17, ELF1, NKX2-1, AKAP6, IFIT3, ISG15, PDIA5, FAM174C, SH3BGRL2, ABCG1, CXCL8, ADTRP, CCNA2, ELP6, GALR1, PPP2R5C, PPIL6, ALDOC,
PPP4R1, SCARA5, ATF7-NPFF, FOXC1, BCL2L13, KRT80, ROMO1, SHH, WWC3, GABBR2, COL9A3, BRF1, TWIST1, TMEM108, ZNF510, CCS, HMGCR, PLAGL2, CCDC25, SGSM3, CSTF3, MCL1, TEDC2, ZNF396, TOR1AIP1,
ANKRA2, DGKQ, INTS11, SMAP1, METTL15, PNLIPRP1, WASHC5, PIERCE2, ATP5PO, FOXO1, KRTAP10-10, B4GALT6, ARHGEF17, ETF1, SYCE3, C1R, TTC31, PRDM1, PMAIP1, ZNF408, PPP4C, PET117, DARS1, SFPQ, PROS1,
LRPPRC, PDE7A, SLC25A31, GALNT1, CDC42SE1, CIMIP5, PPIA, ELANE, SOFU1, IWS1, STEEP1, CDK1, STIL, SPG7, PNO1, NDUFS3, SDR42E1, WDR81, EPHA5, URM1, HCFC2, CMBL, GSTM3, C2CD4D, FGFR1,
TAFA5, CPSF3, CSNK2B, LRP6, RGMA, CD274, SLIRP, BMP8A, TONSL, CSPG5, FBXO27, DOCK4, PARD6B, TUBB4A, CCT6A, NQO2, AGRN, CALCR, LCP2, COX16, TRIM6, RPP25, UQCRQ, MAPK8IP3, STOX1,
CXCR4, C4orf46, POPDC1, STAT5B, C11orf71, ZNF547, SLCO4A1, NTRK3, ASNSD1, PPP1R18, FERMT3, STMP1, RPA1, BPI, SYN3, RPL10L, SMG8, PRSS22, SEMA6C, MXI1, TTYH2, MAP3K4, CPD, LTB4R, GPAT4,
MYRIP, CCDC30, FN1, BBIP1, PREX2, TAF6L, RPS21, ZFYVE28, ZMYND10, NQO1, KEAP1, RHOD, SVBP, TRAV6, CDK18, PPFIA1, DLD, REXO2, CD164L2, TMEM207, GPR146, SLC9B1, TGM2, MTIF2, RHBDF1,
SLC75A1, LONP1, DMAC2L, DCPS, PRPF39, MRPS18A, MYO19, POLR3G, TNKS2, SSC5D, NR2F6, PRCD, FAM78B, ARMH1, SMAP2, ADRA1B, RNPC3, CLOCK, LARP4B, PDS5A, CEND1, RHOT2, ERMP1, TRDC, COPZ1,
USP36, DMKN, MSLN, MRPL48, ESRRA, PECAM1, SMC4, CFL1, C1QBP, TMEM190, DYNLRB2, NLGN2, PXN, PLEKHA7, VRK1, GRPEL2, MAP4, C1orf216, WNT9B, OR7C1, MYEF2, PRELID3B, ZCCHC2, ZDBF2, ATP1A1,
NFIB, MAPKAPK5, HAPLN1, ADAMTSL5, PDXDC1, AHNAK2, HSPA9, CTNNBL1, LSM6, POLR3C, NFYC, FARSB, RB1, LTO1, RNF220, ABCC1, MACF1, ZNF703, CCDC22, ZFYVE16, ZNF320, ABCC10, CBX7, NADK, C16orf86,
SNRPD2, TRAPPC14, ENTPD2, CCNYL1, ZCWPW1, MTNAP1, COPA, CROCC, RASA4, DDX19A, SCRT1, SMTN, CAPS2, ARL6IP1, RERE, CELSR3, ETAA1, TXNDC11, TAGAP, POLQ, NGF, KLF6, TMPRSS2, DDAH2, KDM6A,
CENPI, CPA4, STIM2, ALKBH3, CEP120, JADE3, CSNK1D, RNFT2, DZIP1, TRMT13, RPP14, TMBIM1, SYT2, PSMD1, LARP7, STK38L, NPTN, WASF1, ADCY5, CMC1, DCTN3, SLC10A7, NAA30, RPF1, WNT1,
KIF20B, YDJC, ZFYVE26, ZNF566, NME1, ZGPAT, SLC4A11, POLDIP2, CRTAP, PPM1L, DMAC2, LPXN, CFAP43, BEST3, STK11IP, ACSBG1, TRAF3IP3, DUSP22, PSMC4, GTSE1, CARD19, CLDN23, H1-5, NDUFB2, JUNB,
PSME4, UNKL, EAF1, ADD3, DGKG, LITAF, RETREG2, RBBP7, ELP3, MCMDC2, ARL16, IRAK1, ARID2, COA5, PATL2, ZNF691, SMCHD1, EXOSC8, RABL6, GAR1, TAF12, MT-CO1, STXBP5L, MYRFL, ADNP,
ARMH4, ODF1, GPR108, MAMLD1, NAE1, CHPT1, TEN1, LDOC1, SNW1, ZNF775, ATL1, IL17RC, VAPA, LIPT2, CLIC4, ITGA7, CACNA2D3, EP400, TECPR2, RBM12B, CYB5R2, BMI1, PABPC4, WNT10B, SPNS3,
TMEM248, DPF3, COPS9, PEX5, LRRC4C, CXCL12, HACL1, C4orf54, RNF157, VPS13C, FRAS1, PAIP2, MANSC1, IL13RA1, PARN, ERI3, FAM13C, BORA, GNG3, MRTFB, ADGRE5, RBBP5, SPN, UBE2L3, MNT,
NELFE, VGLL3, SPSB2, TMEM131L, CCDC39, ACOT13, APC, UBXN6, REL, ZRSR2, DEF8, CNOT12, LYRM1, UGT1A6, LILRB1, EEFSEC, RCE1, ZNF614, SEPHS1, PRTFDC1, ZNF730, NCOA5, KCNN4, LIPA, ANKRD62,
PARM1, CSMD1, ADAMTS6, HCN1, SELL, CEP95, PARP2, RAP1B, ARF3, NDRG4, B3GALNT1, NOTCH4, LAMB1, AQP6, MYCBP, DDX56, F8A1, OFD1, FITM2, HMGCL, NUDT5, MDC1, CACNB2, ABTB2, PSMD2,
DTX4, NDNF, RAB5A, C1QTNF12, TENM2, NARS2, FKBP4, FKBP5, CLEC2L, PTPN12, TRAV8-7, S100B, FKBP7, ACSL6, HIC2, MSANTD1, BABAM1, SSH2, USF1, CAMK4, CFAP54, ACYP1, ABHD14A-ACY1, TEX9, AKAP3,
FYRD1, RGL3, RALGPS1, REXO1, CLASP2, SUGP1, UBE2H, SMG7, WDHD1, EXD2, MND1, PRR5, SETD4, NAT9, FGR, WDR37, NUDT1, ERCC6L2, RBBP4, VRK2, NAB1, USP43, MFAP3L, C6orf136, AZI2,
TUBGCP2, SOAT1, EPN1, SMAD2, SRXN1, MAP7D2, ZNF443, PTGER4, SLC37A3, ARRDC3, ZNF780A, C2orf42, SLC47A1, ZBTB35, MAPRE2, MORN5, ROR2, RPS10-NUDT3, NAPA, NIPBL, ELOVL6, HEY2, PML, ZNF843, NUDT6,
EML5, KLF14, PPIP5K2, DROSHA, RIPK2, CEP290, SELENOO, CCDC47, ZNF112, MAN2A2, EDN3, DEPDC1, EP300, PPM1H, ZNF670, KNL1, EXOC5, ZNF585B, CHURC1-FNTB, ETNPPL, MCF2L, PRSS45P, CHI3L1, CAMKMT, MGAT5B,
ZDHHC3, POMT2, ATAD3A, SUSD1, RBSN, DHTKD1, ADD1, MTF1, COX6A2, PIP5KL1, VTI1B, COPS7B, SLC25A17, MIB2, EIF2B4, SAXO5, LMO7, TBC1D16, DDX51, EIF4EBP3, APH1A, GPR160, FAM240A, H2AC11, AKAP9,
IL6ST, RHBDF2, CMTR1, PLCG2, CAMK2D, MIMS2, CHGB, ZNRD2, CREM, ACTR5, MPHOSPH6, NINL, ASCC2, DNAJC6, RAD54L, CFAP52, QSER1, ACOT8, ZFPM2, TLDC2, MTERF3, ARHGAP9, JPT1, LRRC49, SPTBN5,
SRA1, YRDC, HLX, DNAJB12, STAM, COA1, TRIM13, EPC1, SSR4, PPME1, ISY1, STON2, MBTPS2, SLC30A5, SLK, ZMAT4, ZNF554, ANGPTL3, GALNT3, LMO1, ZNF442, CDK14, TMEM74B, GSTA5, DALRD3,
RPL12, PRPF40A, GOT1, MATCAP2, CORO2B, ADCY9, AASDH, CLDN16, TXNL4A, NUDT9, SLC66A2, TMEM140, EGLN3, B3GALT6, TEFM, ZNF114, DPY19L2, CTDP1, PPFIBP1, DDX46, ARL14EP, USP30, CTTNBP2, PUSL1, C19orf38,
USP22, GPNMB, OLFM2, ARHGEF28, FAM218A, KRT17, PKN3, CD163L1, NHS, XYLT2, WFIKKN1, SNRPD3, ZNF483, LIMS1, ENTREP3, TNIP2, ACTA2, CACNG5, STARD9, VPS33B, UBE2E3, GALE, NCOA6, GARIN2, PRAC1,
MAP3K6, BICD2, NT5M, ALDH18A1, MRPS24, HSPA4L, OXCT1, APBB1, SOCS3, SLC31A1, RAP1A, UBE2G1, EXOSC4, PRAG1, MYO1E, ANKRD13B, GYG1, CLASRP, PPARD, COQ5, RAD17, DHRS7B, JAKMIP3, MKRN1, PLD2,
L3MBTL2, STK17A, YAP1, LSM8, GNB1L, ZNF711, DRAXIN, GLT6D1, ERO1B, RAB11FIP1, NANP, KCTD3, TRPC3, HES4, RRP1, BST2, EIF2B3, TMEM38B, MIEF2, PHF6, SPSB4, SLC25A12, TRBV12-4, PEX19, PKN1,
WDR62, PDZD4, NFKBIL1, YWHAZ, RPL17, RIN3, NEGR1, ARHGEF19, MARCHF4, METTL8, STEAP1, LMCD1, RYR1, MCOLN1, GGA3, ASB2, TBCCD1, FAU, ARFGAP1, NAA80, ERP29, TNFAIP1, CASQ1, COIL, RFLNA,
CEP41, CEP44, TRGV9, CCNH, SPACA6, GDPD5, TM6SF1, DNAH3, ATP23, NAALADL2, GRIA4, LONP2, PDK4, CCRL2, PCIF1, COPZ2, RPL19, ESPNL, SPOP, TMEM181, DYNC1I1, CCNB1IP1, OAT, MFSD1, ANTXR2,
TCP11L1, DYSF, RGS6, CRY2, TTC6, KRTAP4-12, HOOK3, FDFT1, RALY, PIK3C2B, AK1, DCTN6, KRTAP2-4, RIF1, PHF12, BEND3, LYSMD3, VMA21, P4HA3, FGD2, GNPTG, SLC30A9, ZNF704, TCEAL3, NMNAT1,
TMEM178B, ZNF26, ARMC9, ZNF525, BEST2, KIF5B, COL4A3, ABHD17C, AUTS2, IQSEC2, OXA1L, NKAIN1, TBC1D5, SRSF7, ADGRB2, VASH2, C3orf70, GSDMD, FAM220A, PSMD12, DRD2, AFG2A, SACK1B, ZNF350, WDR3,
ZNF598, ZNF385A, MRPL51, TOMM20, CFAP20, C11orf52, LIFR, C1S, EML6, VPS52, RGS2, WDR54, SDHD, TBX1, PKN2, EZH2, TMEM192, SLC2A11, CDH2, ANKRD26, SGSM1, ASXL2, NIN, RPL31, MRPL4,
OLA1, GGCX, POLL, RBM43, UNC13B, GNAL, THAP9, DYNLRB1, ACAD10, UBALD1, POLH, ZNHIT1, PIGU, PDE4C, FREM2, SORCS3, NRBP2, MICU2, CTNNBIP1, HERC5, CEP70, RCAN2, TOMM7, CHEK1, ENY2,
ZBBX, KHK, ATOX1, QRICH1, VNN2, DERL2, TMEM237, SIRAL1, ZNF485, VKORC1L1, CITED4, FAM3A, PROCA1, FBXO11, CMC2, ERV3-1, ZNF580, NAA38, ARHGEF25, FOXF1, PLEKHA5, LYPLAL1, ZNF431, CHPF2, SNIP1,
E2F6, ZNF322, SYCE1L, RNPS1, AMOT, STXBP1, TGFB3, CRYZ, CPLX2, CFAP184, CD276, SIGMAR1, SGK1, CD46, CXXC4, DNAJB1, NIT2, GABPA, ZNF502, HIPK1, AGPAT1, TIGD3, FAM167A, CYP2R1, EHD1,
TBC1D2B, ZNF646, ANK1, APOA1, RGS12, GRIN1, PDK2, UBAC2, APOBEC3D, JTB, GABBR1, RIMS1, TPM1, DDX11, TMEM97, NKAIN4, CMTM3, ST7L, BCLAF1, GNE, ABR, ZC3H7B, NSD1, UBXN4, KRT16,
RNF214, PTPRU, DIAPH3, HELZ2, FAS, SLC35A1, TNIP3, NSD2, PTGES3L, AKAP8L, ZNF341, TEX52, RPS11, MRPS35, FLNC, MGRN1, PIDD1, KIF21A, BMP2K, RPL8, BICDL1, CAMKK1, DAW1, FBXL19, PUS7,
SLC39A6, MYO9B, POLR3H, ZNF765, ARL14EPL, FZD5, DNM1L, CLCN2, SYT8, PRR15, LRRC75A, ST7, DKK3, SNX33, GATA6, EIF5B, ATAD5, ASAH1, RPS13, HSPB1, MAX, CREBRF, LACTB, GUCY1A1, RNF7,
TSPAN12, CSRP3, RMP64, FKBP15, STAB2, GPR27, EGFR, FYN, SLC10A4, CUL5, PTPN20, E2F1, NABP1, ORC4, HDAC9, PFKL, TCF4, GSTM4, RARB, NR4A1, LRIG2, TRAJ50, DUSP11, DNAJA4, MRPS31,
TMTC2, DELEC1, ZNF503, LTA4H, PTPN22, ZNRF2, PRKAA1, TIGD7, VEGFA, NAA16, RNF135, MED27, RRAGA, GGT1, DNAJC10, GOLGA3, S100A16, KSR1, CHKA, FUOM, RPS17, ATG5, EFHB, GLUD2, ARPC4,
CYP51A1, E2F5, MAPK6, NDUFAF1, MINK1, CLK4, NUSAP1, EIF2B5, IFNAR2, POGLUT1, KLRK1, NDUFS1, NUBP1, ZER1, SELENOT, HRH2, PLEKHA2, TXNRD3, DEUP1, ELOA, CABCOCO1, MOGS, ID4, KIF3C, TRIM31,
PPP1R7, HOMER2, SNX3, TMEM87B, PSTPIP2, SLC12A6, EMX1, EGR3, GNG11, S100A4, BRWD1, UBE2A, CAPZB, DMXL2, C3orf52, UXS1, STEAP4, CCHCR1, HSCB, SNRPD1, PRKCI, HIGD2B, SP140, SBNO1, MON1A,
CDAN1, ZNF699, TRAV13-1, FNDC11, MPRIP, IGFBP7, LRWD1, RAB33B, MTFP1, ZNF852, CRIP1, NLRP1, RPS2, SULT4A1, TNFRSF1A, DBNL, CDIP1, NDE1, BCL2L11, NR3C2, MINAR1, NKAP, DVL1, PIAS2, BAG3,
TMIGD3, TSNARE1, ZFP64, CUX1, EXOC3L1, POLRMT, IL6, RPS3A, CKLF-CMTM1, PIGG, WNT6, DLG4, ARHGAP15, THSD7B, NPTX1, ZNF821, NCR1, CEP97, WDR41, CCDC121, AMBRA1, PRKCQ, AQR, PPWD1, CENATAC,
NVL, ZNF77, AKAP8, NDUFB6, SRBD1, GOLPH3L, CLSPN, ZNF419, NBPF11, ITM2B, TK1, NMNAT2, PTPRH, KIF9, TMEM115, PLEKHG1, TRIM11, SF3A1, ATP5IF1, LRRC57, MYO3B, IDS, SETD9, AEBP2, MAPT,
POLN, C5orf24, TBCK, PDE11A, MRPS22, NKX3-2, ISCA2, XRCC6, LGI4, RPTOR, KCTD13, PSMD14, NRG2, LMTK2, RNF103, HIGD1A, SPIB, ALOX5AP, INTS3, CNTNAP3B, PCSK9, MSH5, OAZ3, RCBTB1, EEF1G,
SMARCA2, EMC7, NAP1L2, DERL1, WDR83OS, PHB2, LARS2, ANKRD29, BOD1L1, ZMYM5, CIBAR2, MTUS1, OCLN, ARHGDIG, FAM89B, LHX4, SLC7A6, PPIE, RPL23, CPNE8, OLFML2A, TMEM121, SMC1A, PDLIM5, APH1B,
CHCHD10, DOT1L, GDF15, ITPRID2, TAF1A, DGAT1, NUCB1, FIBP, TMEM87A, ASMTL, NDUFA7, AMMECR1, IKZF5, THOP1, NR1D2, MRPL47, NHEJ1, MFSD2A, FAM181B, AP2A2, PBX1, ADSS2, GOLT1B, PGGT1B, CCT6B,
MRPL18, NUDT21, UBE2D4, REV3L, KCNIP3, EFCAB8, C19orf73, HVCN1, LTBP2, IGKV2D-40, CXCL14, STRADB, COLEC11, ATP7A, AGA, LRRN4, FAR1, KIAA0319L, RNF11, PRSS36, ZDHHC21, PLAUR, MRPS11, MAFA, VAMP1,
CPAP, ECHDC1, ZNF543, LRRC8A, RBPJL, ARFGAP3, CYP46A1, SYNJ1, PCDH1, NISCH, FAM177A1, CSAG1, FUT9, ZC3HC1, SHMT2, FAF2, SMIM26, CARINH, PROSER1, USP27X, KAT2B, SPOCK1, FSTL1, GLRX, MINDY2,
NME4, KCNJ5, VARS1, MCRIP2, B3GNT5, KIF5A, UNC5B, LINS1, AP1G2, RACK1, PEX39, IL20RA, MYC, MITD1, IMPA2, NOP14, AAR2, SPTY2D1, AP1S2, TBC1D1, PCTP, GML, C8orf76, DNASE1L3, HAT1,
PRRT4, OXLD1, AP3M2, GNAI2, PLEKHF1, C2CD2, ADAR, CLUL1, NAV3, POC5, ZNRF1, CRYBA1, GABARAP, PLEKHH2, ECI2, RAP1GAP, NSUN5, MXD4, ZBTB11, MRTFA, IFI6, DNAJA3, MOB1B, SPATA2, HOXA3,
LGR4, ST8SIA6, RHOQ, PARK7, CDH3, MAMDC4, PSMB1, SKAP1, SYNJ2, ICOS, THAP5, MRPL27, WDR20, RAD9B, SLC22A4, HERC6, BRDT, TNFRSF21, ARHGEF33, BEX3, TRIP13, ZDHHC24, SAMD15, SLC16A5, TRIM67,
EPHA4, TXLNG, LURAP1, UMAD1, ZFHX3, KCNH1, PRSS50, NSUN7, HEATR5A, LETM2, BMP3, RRM2, PRCP, CDK2, UBR7, ST20, HELLS, HPS1, CXCL6, C1orf105, EHHADH, KCTD9, NELFCD, DHRSX, RELL1,
ABI2, NUP88, IQSEC3, TRIM28, DDX39A, UTP15, BTBD7, CDC73, GARNL3, CAND2, NRBP1, KRT7, STX11, C1orf21, PIK3R5, ASPSCR1, ARID4B, TNPO1, CSNK2A2, VWA7, DSCAM, PRIM2, ITGB3BP, TRAV9-2, WARS2,
LINGO4, GEN1, RNF217, TMED9, KCP, CAPRIN2, IQCC, SLC25A28, POLE2, CHN1, NUDT19, POLA2, PLSCR3, DNAJA1, AK2, CACNG2, KRAS, CSTPP1, FBXW8, SLC35A3, ST6GAL2, EOLA1, TMCO6, MFAP2, SLC25A4,
TAOK1, PGK1, HYKK, AP1S3, DGKA, SOCS4, CSK, TMEM67, TXNDC9, CACNA1D, LAT, DPH5, SORCS2, RXFP4, SMARCA4, ITGB7, ESRP1, CLDN6, USP6NL, SUFU, DEAF1, ITPKA, COL16A1, KLHDC9, LAMTOR5,
TRAV38-1, MAST3, OR11A1, NIFK, WARS1, LGR6, ZCCHC17, ZNF550, RUVBL1, TIPARP, STK25, PCMTD1, LRRD1, SHROOM3, SMUG1, THEM6, ANLN, REEP6, TIMM8B, SRF, NFKB1, PITPNB, ZFAND1, TBC1D10C, ASIC2,
NKIRAS2, MPZL3, ATP13A1, PLEKHB1, SSRP1, OSBPL3, TIAM1, ARSJ, GLRX2, FETUB, LAS1L, SARS2, SATB1, ATG10, HRH3, PTPN7, TADA2B, PDIA2, DCLRE1C, DCLRE1B, SETD6, ALDH1A2, PPM1J, TMEM260, ACER2,
ATF6B, PLA2G4D, ZNF501, GPR155, HYAL3, PAK1, DDX42, CORO1C, IFFO2, PCGF6, ATP6V1C1, EXOSC6, BIRC5, HINT3, HSD17B7, TTLL1, MAP6D1, TNNI2, SUPV3L1, SAC3D1, APOL6, GRID2, LRRC26, CCDC159, SEMA5B,
MYO3A, ARHGEF16, NCOA2, IGFBP2, EFHC1, TTF2, SLC25A51, STX4, GP1BB, TEKT2, CEP78, BRCC3, CCDC137, IKBKG, PSMD7, LTBR, ZFP57, DPAGT1, TRAJ47, MCTS1, TPPP, LRRC8B, CASP9, CTU2, PFDN2,
MRPL32, FNDC4, CALM3, RHBDD1, TMEM9B, PHLDB1, IMP4, HACD1, ACSBG2, MRPL41, ULBP3, EIF4B, OCIAD2, COX15, DYNC2H1, ZBED6, BMP4, ABHD11, DDIAS, RND1, SRRD, GBA2, LRCOL1, FRRS1, BSG,
SLC66A1, LRRC3, SLC39A4, MAPKAPK3, FZD3, MAP3K15, CFAP251, NUPR1, PAX2, ATP5MJ, THRAP3, UBASH3B, ECHS1, CEP104, RBM3, PYCR3, MRPS28, LMTK3, RASGRP3, LINC03043, ZSCAN10, COL22A1, NEBL, TMEM50A, RPL30,
VSIG10L, FIP1L1, SPRTN, NAPG, VPS26A, SPMIP4, GNS, KRT40, BCL2, C9orf72, PDCD11, ATP2C2, SCAMP3, RSPO1, ZNF384, CIMIP6, RAF1, SMARCD1, GFM2, RFFL, CCDC15, CFAP96, TRAPPC6B, ATP1A4, PCNP,
GPR137B, STK40, CAPNS1, DDX18, NOP9, SLC25A32, THEM5, ACCSL, STXBP4, TRNT1, BLTP3B, MYADM, UCHL3, LSM4, DENND2D, ANKDD1B, ZFAND2B, LACTB2, B3GNT2, TRA2A, LRRN1, UPF1, ESRRG, BANF1, MAGI3,
NSA2, ALG3, PBLD, PDE7B, PRRC2A, HIVEP1, SYP, SOBP, RABGGTB, FAP, CD47, CLCN6, PPIL3, HERPUD2, MARVELD3, SH3YL1, ZFYVE27, ANGEL1, SFTA2, AP3S1, PLCG1, MUC15, TERT, DYNLT2, ADAMTS16,
STK16, ITGA3, SOX7, PLXDC2, NOL11, CAMK2B, DFFA, ACSM1, CHRNA9, FOXB1, ZNF184, SPAG1, LAMTOR1, DDX6, GPATCH3, MBD1, MYO7A, ZNF227, NR2C2, ZNF10, HSPA1A, DRC10, P2RX6, FOXI1, ATPAF2,
HSPA6, BBS4, HNRNPA3, NT5DC3, KHSRP, MPP2, ALDH5A1, SRPRA, NCAPH, LAMTOR3, IPO4, CLNS1A, IL10RB, ILDR2, TOX4, SF3B5, PHKB, IL5RA, BCL3, ATP5MF, AP4S1, C2CD4B, ERICH6, RTP1, ZNF318,
GNB5, MTPAP, TRPV3, KIAA0232, RBM25, PROCR, ABI3BP, DOCK3, SUSD3, GJC1, SKIC8, PMEPA1, CCDC183, SDHAF2, NALCN, ARHGDIB, NRXN1, TSEN34, SPANXB1, RECQL, TMEM59, ATP5PB, SCP2, LDB3, APBA2,
ZNF684, BAZ2B, SLC35E2B, SSTR3, CAMLG, SENP8, FOCAD, PRRG2, CYB5B, CALR, LDB1, APPL1, KDF1, ODC1, CEBPG, CCDC142, LIMK1, HYLS1, VPS72, SLC33A2, INSM2, BTNL9, DDR2, PACSIN2, GPALPP1,
SOCS1, TOMM34, ANGPTL6, RAPGEF1, ZNF891, NFXL1, FLOT2, NSMCE3, CNGB1, CPNE5, RABGAP1, PLXNB3, SYF2, TMEM9, KIF16B, ACACB, ZNF182, SP7, SNX13, GCM2, SLC17A9, HTRA1, DUSP6, PRP4K, LRRC74B,
KIAA0040, GRM4, SMYD3, TBX18, PTPN21, UCHL5, PRPF19, DCTN4, ZNF181, GCNT7, GMPS, FASN, CGB1, CHMP6, BATF2, TTC23, TMEM92, CDK9, METTL1, SDHAF1, FAM117A, PABIR2, ADAMTS8, RPSA, STK32C,
MUCL3, SOS1, FAM222B, STK24, PBX4, SLC35B1, CAMKV, DPYSL4, UNCX, AMD1, OPA3, TUBA8, SV2B, TMEM94, ARL1, KCNAB2, CKS2, SAXO2, GCHFR, SMYD4, ZNF791, CRYGS, TUBA1B, MIX23, IGHV1OR21-1,
COQ8A, TMTC4, CSRP2, SEPTIN7, ZNF107, PRSS35, F2RL1, TMPRSS12, YES1, ANTXR1, SMS, ZNF805, TYW3, CCDC69, UNC93B1, TTC39B, KLRG1, COLQ, NOL8, HEATR3, HHAT, ARHGAP20, UCK1, ESPL1, DLX5,
CERK, RPL15, BACH1, MTR, DIO1, ZSCAN22, PLCB2, WDTC1, ARPIN-AP3S2, DPM2, PDAP1, MSH6, HMGB2, C19orf53, ZNF212, RPL35, CCDC74A, HID1, EVI2B, RPP38, SFT2D2, BTBD8, NOP16, TRAF6, PYCR2,
EMC9, TSHZ2, FAM169A, FBXL17, TRPM7, CYP4F12, COG5, TSHZ1, COL14A1, ZC3H12D, TMEM256, FSTL3, TGIF1, YPEL4, CAPN3, OTOA, TMEM47, ANO8, HINT2, SCN1B, PTPN18, HHIP, ZNF823, ABCC11, LMNTD1,
OCEL1, FAM120B, RAP1GAP2, MECOM, STX3, BRS3, SOX8, PIGP, NPDC1, NUP188, CALML6, C1orf52, DAP3, KCTD7, LMX1B, LOC440313, MRPL53, NEK9, NIPSNAP3B, PRPF6, GRB7, GPR137C, MCM8, MZF1, MAST4,
CLNK, PLCB1, PPP6C, FZD2, IK, C8orf82, TSEN15, NECAP2, NXT2, IDH3B, SPTB, KCNK5, LOC100505841, FAM111B, VPS8, ATF7IP, S100A11, P3H1, THYN1, VAMP4, CXCR3, ARTN, TJP2, JRKL, GLS2,
LSM3, TNFRSF9, PRPF8, NOXA1, TENM3, RNPEP, ARPC2, DNMT1, KCTD6, LETMD1, SLC39A7, SLC35A2, RSPH9, PCSK6, PLSCR5, NTMT1, PSMC6, ITGB4, DHX29, PTH1R, LYN, H1-2, PAFAH1B1, UGP2, KAT2A,
EHBP1, AP4E1, DTX3L, INO80B, ETNK2, ZNF621, TMED8, ZNF740, SGK2, RNF182, CDH24, RAB30, CYFIP2, XKR4, AHCY, PWP1, RPS16, LRRC27, MYL12A, IL13, NRG4, GGNBP2, ANKFY1, IL15RA, TEF,
POGLUT3, IL11, SOD1, DLST, PDP2, ZDHHC16, UBALD2, CYB5R1, POLK, GTF2I, STIM1, CAB39, IFNGR1, PKP3, FBXO43, SYVN1, FOSB, MYCBP2, SCUBE3, GXYLT1, CFAP77, DPYSL5, AANAT, GNAI3, RELA,
ALDH3B2, GAA, MRPL40, SCML4, UCP2, UPK3B, MYSM1, ATF5, PBK, GPRIN1, TMEM164, NMU, NECAB2, CGB7, RO60, CSNK1G3, RPS19, SLC1A2, ESR2, TMEM218, GPATCH2L, CNBP, TMEM138, NDUFC1, LRP4,
PRKRA, SLFN12L, GFI1, EFCAB6, RNF14, LTF, PLAGL1, GTPBP1, AHI1, NFX1, PTGDS, THEMIS2, PPFIBP2, RIC8B, SLC4A1AP, TMED1, ARHGAP11A, RIBC1, CTSV, DPM1, REXO5, MEGF8, ABHD14A, RPL34, NGEF,
WDR91, ZBTB17, PDE5A, RBM22, TFAM, SEMA4A, CPSF7, LRBA, FBXL13, EIF3G, ATG9B, SLC66A3, CLDND2, WASF3, RABEPK, CCZ1B, BCO2, APBA1, ZSCAN5A, CCNY, MEOX1, FYCO1, FLT4, ZNF134, ZNF565,
EPHA2, DDX54, RSBN1L, PHF23, SH3BP5L, AAAS, DFFB, ZFP2, TLL2, TGFBR1, RYK, ANO5, SERPINB9, ZC2HC1C, MARCHF1, CDCA4, GALNT16, GANC, SLCO5A1, DNAJC24, RUNDC1, ULK4, SF3B2, THAP3, NBR1,
TSC22D1, DENND10, SYN2, RET, TMEM116, KAT6A, ANKRD30B, ZNF316, ZNF557, AP3S2, KCNA1, THBS1, PCGF1, BCAM, STARD4, AP3D1, MAP4K3, ZNF362, PRORP, FOSL2, RAB40C, TRAPPC10, PRKAA2, FZD7, PALD1,
RAX2, PGS1, PABPC1L, PIP4K2A, ADAM22, CA13, MRPS2, EHF, GSDMA, SP110, SERPINB5, SYT5, DHRS4, TMEM14C, NXT1, CCDC152, TMEM42, PHACTR2, FAM193A, HSD17B14, VPS13B, DPY30, MYO18A, MPC1, PREP,
PPP3CA, HMSD, CABLES1, DNTTIP2, NAIF1, ZNF263, ANGPTL4, PTOV1, DLGAP4, SLC25A33, LRP1B, MRPS23, ARL5C, GAREM1, RAD51, RPL21, SIM1, CENPB, MAP3K10, NME9, RBM39, KCTD10, HTD2, COL21A1, ULK2,
UGGT2, PHF19, FGF2, WTIP, CRBN, THBS4, TSGA10, ALK, KIFC1, WNT5B, TPT1, ZNF783, GPR143, SLF1, JPH1, RPL14, AVPI1, MICU3, BANK1, PLEKHA3, GOPC, GPS2, NRGN, ARCN1, CD8A,
TENT4A, SAMD5, PRKAB1, ZC3H12C, PJVK, CHST2, KIAA1958, POLR1E, LHFPL2, POLI, MMP17, TG, BOLA2, INSL6, TFCP2L1, SLC9A8, DRAM1, RAB36, PTPN2, SURF4, SPRYD3, TENM4, MED23, TGFBR3, CPEB2,
ASPG, SRGAP2, RANBP3L, PDLIM3, TFPT, CAPN11, CDKL1, FEM1B, QSOX2, ANKRD24, TIAM2, ZMAT1, SLC71A3P, RHEX, RNMT, IRS1, UNC50, PPP2R3A, MOV10, ZNG1C, ANKS3, AIRIM, UBE2J1, SPSB3, SLCO4C1,
KIAA0319, RNF20, SCAF1, CHODL, SH3GLB2, TNFRSF6B, EIF3K, FAM241B, SCNN1A, MMD, WDPCP, ODAD2, GRIA2, ULK1, CEP19, EML3, GADD45A, MBD3, ELMOD2, DCAF7, ANO10, ANKRD46, BEAN1, DECR1, C19orf33,
HPS5, NBPF9, ZNF695, SLC20A1, ZNF428, SLC16A4, IL23A, SOWAHA, C4orf36, TSPAN18, BAALC, PAOX, LINC02914, OXNAD1, NEK5, PNPLA6, ZNF19, PIGBOS1, RAB3IP, MED9, MLLT3, ERI1, CD80, DNM3, MAPK12,
KCNE3, TMED10, FNDC1, DNER, CYGB, FTCD, ANP32A, RANBP9, GBA1, EIF1, EBAG9, L3MBTL3, ZBTB7B, TINAGL1, KCNS2, MAZ, TRAM1, ZDHHC12, RAET1L, FBXL18, CUBN, ABHD15, HPS4, SLC10A1, TPD52,
IFT81, USO1, TNK2, DDX27, TCHHL1, DAZAP2, ZNF133, DHX16, NCAPD3, SEPTIN11, UGGT1, CPNE7, RASSF6, MFAP4, FIS1, LSR, HASPIN, COPG2, ECE2, ZNF467, RPS10, SCARB2, SESN2, GPLD1, BKGD,
MYO5A, AGFG1, DNAJB9, MRPS26, FAM229B, ARHGAP26, RPA3, EXPH5, DCDC2, MAP3K9, CHRM1, PHRF1, NECAB3, UQCRC2, SPHK1, HEATR5B, OVOL2, SLC16A8, SERTAD3, DIPK2A, APLF, SRC, RSPH14, SAR1A, MAP4K2,
RIPPLY2, CBY1, ORC2, CA9, BRD10, LIN54, NINJ2, CARMIL1, IRF2BP2, OGFOD2, ATP6V1D, FMN2, PPM1D, RAPGEF6, MPIG6B, ATP11A, MACC1, LCN9, SLC25A39, DEPDC5, BTF3, CSDC2, ST8SIA1, CDHR2, GPRIN2
